Organism: Homo sapiens
Source: KEA3, STRING.bind library
Content: physical partners from STRING

Interacting proteins (25):
- A1BG-AS1 (A1BG antisense RNA 1)
- BIRC6 (baculoviral IAP repeat containing 6)
- CASK (calcium/calmodulin dependent serine protein kinase)
- CDC42 (cell division cycle 42)
- DLG5 (discs large MAGUK scaffold protein 5)
- DVL1 (dishevelled segment polarity protein 1)
- DVL2 (dishevelled segment polarity protein 2)
- DVL3 (dishevelled segment polarity protein 3)
- FMNL1 (formin like 1)
- GRID2IP (Grid2 interacting protein)
- IGDCC3 (immunoglobulin superfamily DCC subclass member 3)
- KIF14 (kinesin family member 14)
- KIF16B (kinesin family member 16B)
- LNX1 (ligand of numb-protein X 1)
- MAGI3 (membrane associated guanylate kinase, WW and PDZ domain containing 3)
- PATJ (PATJ crumbs cell polarity complex component)
- PDZD2 (PDZ domain containing 2)
- RAC1 (Rac family small GTPase 1)
- RAC2 (Rac family small GTPase 2)
- RAC3 (Rac family small GTPase 3)
- RHOA (ras homolog family member A)
- RHOB (ras homolog family member B)
- RHOC (ras homolog family member C)
- SGK3 (serum/glucocorticoid regulated kinase family member 3)
- TWIST1 (twist family bHLH transcription factor 1)

Kinase: CDC42BPA (CDC42 binding protein kinase alpha)
